# pronephric proximal tubule development

Organism: Danio rerio
Source: ZFIN single-gene phenotypes, by affected structure or process
Aspect: biological process

The progression of the pronephric proximal tubule over time, from its formation to the mature structure. A pronephric nephron tubule is an epithelial tube that is part of the pronephros.

Genes whose perturbation gives this phenotype (4):
- wwtr1 (WW domain containing transcription regulator 1): (process quality) WT + MO1-wwtr1 + MO4-tp53 ZDB-PUB-150808-10
- tmem260 (transmembrane protein 260): (disrupted) WT + MO1-tmem260 ZDB-PUB-170321-3
- osr1 (odd-skipped related transcription factor 1): (disrupted) AB/TU + MO2-osr1 ZDB-PUB-140513-160
- sim1a (SIM bHLH transcription factor 1a): (decreased process quality) TU + MO1-sim1a + MO1-tp53 ZDB-PUB-141230-12

Further genes annotated to more specific terms (1):
prkci

Identifier: GO:0035776
Parent terms: is a pronephric nephron tubule development; is a proximal tubule development
Child terms with annotated genes: pronephric proximal tubule morphogenesis (2)
